# GO0021915 neural tube development

Organism: Homo sapiens
Source: miEAA, miRWalk GO mature

microRNAs (37):
- hsa-miR-375-3p
- hsa-miR-339-5p
- hsa-miR-186-5p
- hsa-miR-106b-3p
- hsa-miR-335-5p
- hsa-miR-331-3p
- hsa-miR-324-5p
- hsa-miR-155-5p
- hsa-miR-215-5p
- hsa-miR-877-5p
- hsa-miR-21-5p
- hsa-miR-192-5p
- hsa-miR-106b-5p
- hsa-miR-374b-5p
- hsa-miR-615-3p
- hsa-miR-26b-5p
- hsa-miR-378a-3p
- hsa-miR-99a-5p
- hsa-miR-34a-5p
- hsa-let-7b-5p
- hsa-miR-93-5p
- hsa-miR-10b-5p
- hsa-miR-181a-5p
- hsa-miR-20a-5p
- hsa-miR-20a-3p
- hsa-miR-98-5p
- hsa-miR-148b-3p
- hsa-miR-484
- hsa-miR-370-3p
- hsa-miR-17-5p
- hsa-miR-744-5p
- hsa-miR-193b-3p
- hsa-miR-16-5p
- hsa-let-7e-5p
- hsa-miR-940
- hsa-miR-10a-5p
- hsa-miR-124-3p
